FAM53C (Homo sapiens): relations recorded in MSigDB transcription factor motif sets

FAM53C has its expression controlled by ATF3; CDC5L; CEBPB; CEBPD; DBP; EN1; FOXC1; FOXF2; FOXO1; FOXO3; FOXO4; GTF3A; LEF1; MAZ; MYB; MYOD1; NR3C1; OR5I1; PAX4; PITX2; POU2F1; SOX9; SP1; SRF; STAT5A.
FAM53C has its expression controlled by STAT6; TCF3; TLX2; VSX1.